Organism: Sus scrofa
Source: Gene Ontology annotations
Aspect: biological process
Evidence codes: IBA biological aspect of ancestor; IEA electronic annotation

Genes annotated directly (1):
- NEXMIF (neurite extension and migration factor): involved in, IBA

Genes annotated directly: involved in, IEA (7):
JAM3, SERPINE1, PTPN11, HRG, ACER2, EPHA2, CYP1B1

Further genes annotated to more specific terms (1):
WNK1

GO term: negative regulation of cell adhesion mediated by integrin
Any process that stops, prevents, or reduces the frequency, rate, or extent of cell adhesion mediated by integrin.
Identifier: GO:0033629
Synonyms: negative regulation of cell adhesion mediated by integrin complex
Parent terms: is a negative regulation of cell adhesion; is a regulation of cell adhesion mediated by integrin
Regulates: negatively regulates cell adhesion mediated by integrin
Child terms with annotated genes: negative regulation of cell-cell adhesion mediated by integrin (1)
